# tryptophanyl-tRNA aminoacylation

Organism: Arabidopsis thaliana
Source: Gene Ontology annotations
Aspect: biological process
Evidence codes: IBA biological aspect of ancestor; IEA electronic annotation; ISS sequence or structural similarity

The process of coupling tryptophan to tryptophanyl-tRNA, catalyzed by tryptophanyl-tRNA synthetase. The tryptophanyl-tRNA synthetase is a class-I synthetase. The activated amino acid is transferred to the 2'-OH group of a tryptophan-accetping tRNA. The 2'-O-aminoacyl-tRNA will ultimately migrate to the 3' position via transesterification.

Genes annotated directly (2):
- OVA4 (Nucleotidylyl transferase superfamily protein): involved in, IEA; IBA
- AT3G04600 (Nucleotidylyl transferase superfamily protein): acts upstream of or within, ISS PMID:16297076 | involved in, IEA; IBA

Identifier: GO:0006436
Parent terms: is a tRNA aminoacylation for protein translation
